Organism: Homo sapiens
Source: DISEASES (Jensen lab), knowledge channel; confidence from 1 to 5

Genes annotated directly (1):
- ADAMTS13 (ADAM metallopeptidase with thrombospondin type 1 motif 13): confidence 5, MedlinePlus

Term: ICD10:M311
